Organism: Mus musculus
Source: Gene Ontology annotations
Aspect: biological process
Evidence codes: IEA electronic annotation; ISO sequence orthology

Genes annotated directly (1):
- Tal1 (T cell acute lymphocytic leukemia 1): involved in, IEA; ISO

Further genes annotated to more specific terms (2):
Cdk2, Tpr

GO term: positive regulation of chromatin organization
Any process that activates or increases the frequency, rate or extent of chromatin organization.
Identifier: GO:1905269
Synonyms: positive regulation of chromatin organisation; positive regulation of establishment or maintenance of chromatin architecture; up regulation of chromatin organisation; up regulation of chromatin organization; up regulation of establishment or maintenance of chromatin architecture; up-regulation of chromatin organisation
Parent terms: is a regulation of chromatin organization; is a positive regulation of chromosome organization
Regulates: positively regulates chromatin organization
Child terms with annotated genes: positive regulation of heterochromatin organization (2)
